# regulation of membrane repolarization during atrial cardiac muscle cell action potential

Organism: Mus musculus
Source: Gene Ontology annotations
Aspect: biological process
Evidence codes: IC inferred by curator

Any process that modulates the frequency, rate or extent of membrane repolarization during atrial cardiac muscle cell action potential.

Genes annotated directly (1):
- Flna (filamin, alpha): involved in, IC PMID:24951510

Identifier: GO:1905000
Parent terms: is a regulation of atrial cardiac muscle cell membrane repolarization; is a regulation of membrane repolarization during cardiac muscle cell action potential
Regulates: regulates membrane repolarization during atrial cardiac muscle cell action potential
